Organism: Homo sapiens
Source: Harmonizome dataset Pathway Commons Protein-Protein Interactions
Set type: interacting protein
Association: protein-protein associations from low-throughput or high-throughput protein-protein interaction data
Measurement: association by data aggregation

Genes (35):
- ACTL7A (actin like 7A)
- ACVR1 (activin A receptor type 1)
- AMOT (angiomotin)
- AR (androgen receptor)
- BMPR1B (bone morphogenetic protein receptor type 1B)
- CUL5 (cullin 5)
- DCUN1D1 (defective in cullin neddylation 1 domain containing 1)
- EFEMP1 (EGF-like fibulin extracellular matrix protein 1)
- ELOB (elongin B)
- ELOC (elongin C)
- GAB1 (GRB2 associated binding protein 1)
- HSP90AA1 (heat shock protein 90 alpha family class A member 1)
- HSP90AB1 (heat shock protein 90 alpha family class B member 1)
- INSR (insulin receptor)
- IRS2 (insulin receptor substrate 2)
- IRS4 (insulin receptor substrate 4)
- JAK1 (Janus kinase 1)
- JAK2 (Janus kinase 2)
- KDM1A (lysine demethylase 1A)
- KIT (KIT proto-oncogene, receptor tyrosine kinase)
- MET (MET proto-oncogene, receptor tyrosine kinase)
- PIK3R1 (phosphoinositide-3-kinase regulatory subunit 1)
- PIK3R2 (phosphoinositide-3-kinase regulatory subunit 2)
- RBCK1 (RANBP2-type and C3HC4-type zinc finger containing 1)
- RELA (RELA proto-oncogene, NF-kB subunit)
- SMURF2 (SMAD specific E3 ubiquitin protein ligase 2)
- TGFBR1 (transforming growth factor beta receptor 1)
- TUBA1A (tubulin alpha 1a)
- TUBB4B (tubulin beta 4B class IVb)
- TUBD1 (tubulin delta 1)
- UBC (ubiquitin C)
- UBE2D2 (ubiquitin conjugating enzyme E2 D2)
- UBE2I (ubiquitin conjugating enzyme E2 I)
- WDR89 (WD repeat domain 89)
- ZMIZ2 (zinc finger MIZ-type containing 2)

Set: SOCS6
suppressor of cytokine signaling 6. The protein encoded by this gene contains a SH2 domain and a CIS homolog domain. The protein thus belongs to the cytokine-induced STAT inhibitor (CIS), also known as suppressor of cytokine signaling (SOCS) or STAT-induced STAT inhibitor (SSI), protein family. CIS family members are known to be cytokine-inducible negative regulators of cytokine signaling. The expression of this gene can be induced by GM-CSF and EPO in hematopoietic cells. A high expression level of this gene was found in factor-independent chronic myelogenous leukemia (CML) and erythroleukemia (HEL) cell lines. [provided by RefSeq, Jul 2008] (NCBI Entrez Gene Database, 9306)
Link: http://www.ncbi.nlm.nih.gov/gene/9306
